GO term: regulation of response to endoplasmic reticulum stress
Species: Rattus norvegicus
Database: Gene Ontology annotations
Description: Any process that modulates the frequency, rate or extent of response to endoplasmic reticulum stress.
Identifier: GO:1905897
Synonyms: regulation of cellular response to endoplasmic reticulum stress; regulation of ER stress response; regulation of response to ER stress
Parent terms: is a regulation of cellular response to stress
Regulates: regulates response to endoplasmic reticulum stress
Child terms with annotated genes: regulation of endoplasmic reticulum stress-induced eIF2 alpha phosphorylation (1); regulation of endoplasmic reticulum unfolded protein response (31); regulation of endoplasmic reticulum stress-induced intrinsic apoptotic signaling pathway (35); negative regulation of response to endoplasmic reticulum stress (51); regulation of ERAD pathway (24); positive regulation of response to endoplasmic reticulum stress (35)
Aspect: biological process
Evidence codes: IBA biological aspect of ancestor; IEA electronic annotation; IMP mutant phenotype; ISO sequence orthology; ISS sequence or structural similarity

Genes annotated directly (4):
- Nfe2l1 (NFE2 like bZIP transcription factor 1): acts upstream of or within, ISO
- Sigmar1 (sigma non-opioid intracellular receptor 1): involved in, IBA
- Nupr1 (nuclear protein 1, transcriptional regulator): involved in, IMP PMID:28694771; ISS; IEA
- Manf (mesencephalic astrocyte-derived neurotrophic factor): involved in, ISO

Further genes annotated to more specific terms (86):
- Abca7 (ATP binding cassette subfamily A member 7)
- Agr2 (anterior gradient 2, protein disulphide isomerase family member)
- Akt1 (AKT serine/threonine kinase 1)
- Akt2 (AKT serine/threonine kinase 2)
- Akt3 (AKT serine/threonine kinase 3)
- Alox5 (arachidonate 5-lipoxygenase)
- App (amyloid beta precursor protein)
- Aqp11 (aquaporin 11)
- Atad3a (ATPase family, AAA domain containing 3A)
- Atf6 (activating transcription factor 6)
- Atf6b (activating transcription factor 6 beta)
- Atxn3 (ataxin 3)
- Bag6 (BAG cochaperone 6)
- Bcap31 (B-cell receptor-associated protein 31)
- Bcl2l1 (Bcl2-like 1)
- Bfar (bifunctional apoptosis regulator)
- Bok (BCL2 family apoptosis regulator BOK)
- Cav1 (caveolin 1)
- Clu (clusterin)
- Cops5 (COP9 signalosome subunit 5)
- Creb3 (cAMP responsive element binding protein 3)
- Creb3l1 (cAMP responsive element binding protein 3-like 1)
- Crebrf (CREB3 regulatory factor)
- Ddit3 (DNA-damage inducible transcript 3)
- Ddrgk1 (DDRGK domain containing 1)
- Dnajb9 (DnaJ heat shock protein family (Hsp40) member B9)
- Eif2ak3 (eukaryotic translation initiation factor 2 alpha kinase 3)
- Ern1 (endoplasmic reticulum to nucleus signaling 1)
- Erp29 (endoplasmic reticulum protein 29)
- Fcgr2b (Fc gamma receptor 2B)
- Ficd (FIC domain protein adenylyltransferase)
- Grina (glutamate ionotropic receptor NMDA type subunit associated protein 1)
- Herpud1 (homocysteine inducible ER protein with ubiquitin like domain 1)
- Hspa1a (heat shock protein family A (Hsp70) member 1A)
- Hspa1b (heat shock protein family A (Hsp70) member 1B)
- Hspa5 (heat shock protein family A (Hsp70) member 5)
- Hyou1 (hypoxia up-regulated 1)
- Ikbkg (inhibitor of nuclear factor kappa B kinase regulatory subunit gamma)
- Lpcat3 (lysophosphatidylcholine acyltransferase 3)
- Lrrk2 (leucine-rich repeat kinase 2)
- Mir199a2 (microRNA 199a-2)
- Nck1 (NCK adaptor protein 1)
- Nck2 (NCK adaptor protein 2)
- Ngf (nerve growth factor)
- Nr1h2 (nuclear receptor subfamily 1, group H, member 2)
- Nr1h3 (nuclear receptor subfamily 1, group H, member 3)
- Opa1 (OPA1, mitochondrial dynamin like GTPase)
- Park7 (Parkinsonism associated deglycase)
- Pdia6 (protein disulfide isomerase family A, member 6)
- Pdx1 (pancreatic and duodenal homeobox 1)
- Pigbos1 (PIGB opposite strand 1)
- Pik3r1 (phosphoinositide-3-kinase regulatory subunit 1)
- Prkn (parkin RBR E3 ubiquitin protein ligase)
- Ptpn1 (protein tyrosine phosphatase, non-receptor type 1)
- Ptpn2 (protein tyrosine phosphatase, non-receptor type 2)
- Rnf183 (ring finger protein 183)
- Rnf185 (ring finger protein 185)
- Rnft1 (ring finger protein, transmembrane 1)
- Rnft2 (ring finger protein, transmembrane 2)
- Selenos (selenoprotein S)
- Serinc3 (serine incorporator 3)
- Sgta (small glutamine rich tetratricopeptide repeat co-chaperone alpha)
- Shisa5 (shisa family member 5)
- Sik2 (salt-inducible kinase 2)
- Sirt1 (sirtuin 1)
- Spop (speckle type BTB/POZ protein)
- Stub1 (STIP1 homology and U-box containing protein 1)
- Svip (small VCP interacting protein)
- Syvn1 (synoviolin 1)
- Tmbim6 (transmembrane BAX inhibitor motif containing 6)
- Tmem259 (transmembrane protein 259)
- Tmem33 (transmembrane protein 33)
- Tmem67 (transmembrane protein 67)
- Tmx1 (thioredoxin-related transmembrane protein 1)
- Txndc12 (thioredoxin domain containing 12)
- Ubqln1 (ubiquilin 1)
- Ubqln2 (ubiquilin 2)
- Ubxn1 (UBX domain protein 1)
- Ubxn2a (UBX domain protein 2A)
- Ufl1 (Ufm1-specific ligase 1)
- Usp13 (ubiquitin specific peptidase 13)
- Usp14 (ubiquitin specific peptidase 14)
- Usp19 (ubiquitin specific peptidase 19)
- Usp25 (ubiquitin specific peptidase 25)
- Wfs1 (wolframin ER transmembrane glycoprotein)
- Xbp1 (X-box binding protein 1)
